Relations of Saccharomyces cerevisiae RAD18 in curated interaction databases, through Pathway Commons

RAD18 interacts with ATG12 (IntAct) [PMID 14690591]; CCR4 (BioGRID) [PMID 29158339]; LSM2 (IntAct/BioGRID) [PMID 10900456]; LSM3 (IntAct/BioGRID) [PMID 10900456]; MRE11 (BioGRID) [PMID 25343618]; NAB2 (BioGRID) [PMID 19840948]; RAD17 (IntAct/BioGRID) [PMID 18485869]; SSA1 (IntAct) [PMID 19536198]; SSA2 (IntAct) [PMID 19536198].